MYCL (MYCL proto-oncogene, bHLH transcription factor)
Homo sapiens, ChEA3 tissue library, liver

Content: genes co-expressed with the factor in samples of this tissue

Co-expressed genes (300):
SORD, BPHL, SEC14L2, USP30, ACSM5, DPYS, SLC47A1, SLC6A1, SLC38A3, GRHPR, NDRG2, RORC, ETNK2, F11, LRRC3, PLG, HAO1, DGAT2, ACOX2, ABCG8, UPB1, PCK2, CRY2, SLC27A5, ARSD,
ALDH5A1, DMGDH, HSD17B13, SLC6A12, EHHADH, ADH1C, KCNJ8, CYP4F2, KLKB1, CCND2P1, DAO, ZNF385B, HOMER2, OGDHL, NT5DC1, GLYCTK, SRD5A2, HMGCS2, KNG1, UROC1, FMO3, CLDN14, MTARC1, COQ10A, SARDH,
PER3, IYD, CYP27A1, TMPRSS6, ANO1, CYP4F12, SLC10A1, ADH1A, DHRS1, SERPINC1, BDH1, SLC25A34, HSD17B6, SERPINA4, ADH6, DHTKD1, ZFP1, TPPP2, AQP9, KLC4, PIPOX, CPT2, ACBD5, DSG1, ALDH2,
SERPIND1, BOK, IMPA1, CYP4A11, TKFC, SLC22A1, GBP7, GLYAT, IVD, FAM149A, GLYATL1, EPHX2, ADH1B, ATOSA, SIRT5, FETUB, SLC37A4, HAAO, CA14, FMO4, CYP2D6, SOWAHB, FTCD, MMUT, LDHD,
CMBL, ALDOB, CYP4A22, AKR1D1, MOGAT2, XDH, APBA1, PHLPP1, GBA3, RDH16, SLC22A7, KCNN2, FOLH1, AGMAT, SLC25A42, MLYCD, HAO2, PGM1, PON1, OTC, F13B, DHRS4, HSD11B1, PBLD, ABCG2,
ARID3C, MYORG, TAT, CES3, ALAD, CGNL1, TEF, BHMT2, RP5-875O13.7, PPP1R3B, SLC25A13, MTARC2, CAT, ADHFE1, ABCG5, ALDH1B1, NUDT7, SLC16A2, EPB41L5, CYP4F3, ASMTL, HMGCL, CYP2J2, SCP2, SLC2A2,
GATM, KDM8, CDC14B, HJV, DBH, ABCC6P1, PRRG4, ALDH8A1, GJB1, IRF6, GPD1, BAAT, TCEA3, GYS2, HNF4A, GLS2, ACAA1, FOLH1B, PROC, CAPN3, GPLD1, FNDC5, PHYH, ALDH7A1, AMT,
HOGA1, ABCC6, EPHX1, MTHFD1, ALDH1L1, GOLGA6A, NBPF13P, TMEM254, ENTPD5, PECR, GCDH, AADAT, PDK2, TMEM220, NR1I2, CHAD, TUBE1, TPCN2, ITIH1, MAT1A, SORD2P, SEC14L4, CES2, NUGGC, ORMDL3,
ATP6V0E2, FAAH, KLF15, SUOX, GRAMD1C, TSPAN9, ALDH9A1, TMT1A, F12, PCTP, ADH4, LCAT, SLC46A3, DCAF11, GHR, F2, USH2A, TTPA, CYP4V2, CYP2A6, ACMSD, AZGP1P1, ACSM2B, ECI2, FANCC,
BTD, CDO1, ACBD4, PHAF1, AC006994.3, ZRANB1, TTC38, HRG, POFUT1, CHN2, PKLR, SFXN5, RGN, CLYBL, CRYL1, PGLYRP2, SLCO2B1, SMIM14, RP11-48B3.2, TAPT1, NIT1, IL27, AZGP1P2, HNMT, CTXND1,
MAOB, SS18L1, HADH, ABHD14B, PIGV, FMO5, TTC31, CBR4, PNPO, ALDH6A1, LBX2, AFM, CBX7, BCKDHB, DIO1, GNE, GCGR, F7, ETNPPL, ACADSB, SHF, LAP3, GGCX, PEX11A, SLC38A4,
ZBTB18, TFR2, GNMT, RFPL4A, ACADL, SEPSECS, ELFN1, TANGO6, DRD1, PRKAG2, MTTP, PRODH2, PAH, AGMO, ITGAD, CTSO, XYLB, AADAC, ACSM2A, ACOX1, CYP39A1, SULT1A2, SERPINA6, SLC25A10, PAIP2B
